Gene list: Deubiquitinase Activity (GO:0101005)
Species: Homo sapiens
Database: Enrichr library GO Molecular Function 2026
Set type: genes annotated to a Gene Ontology molecular function
Resource: http://www.geneontology.org/

Genes (115):
ALG13, ATXN3, ATXN3L, BAP1, BRCC3, COPS5, COPS6, CYLD, DESI2, EIF3F, EIF3H, JOSD1, JOSD2, MINDY1, MINDY2, MINDY3, MINDY4, MINDY4B, MYSM1, OTUB1, OTUB2, OTUD1, OTUD3, OTUD4, OTUD5,
OTUD6A, OTUD6B, OTUD7A, OTUD7B, OTULIN, PAN2, PRPF8, PSMD14, PSMD7, STAMBP, STAMBPL1, TANK, TNFAIP3, UCHL1, UCHL3, UCHL5, UFD1, USP1, USP10, USP11, USP12, USP13, USP14, USP15, USP16,
USP17L1, USP17L10, USP17L11, USP17L12, USP17L13, USP17L15, USP17L17, USP17L18, USP17L19, USP17L2, USP17L20, USP17L21, USP17L22, USP17L24, USP17L3, USP17L4, USP17L5, USP17L7, USP17L8, USP18, USP19, USP2, USP20, USP21, USP22,
USP24, USP25, USP26, USP27X, USP28, USP29, USP3, USP30, USP31, USP32, USP33, USP34, USP35, USP36, USP37, USP38, USP39, USP4, USP40, USP42, USP44, USP45, USP46, USP47, USP48,
USP49, USP5, USP50, USP51, USP53, USP54, USP6, USP7, USP8, USP9X, USP9Y, VCPIP1, YOD1, ZC3H12A, ZRANB1
